# urotensin

Organism: Homo sapiens
Source: Harmonizome dataset GeneRIF Biological Term Annotations
Set type: biological term
Association: gene-biological term associations from literature-supported statements describing functions of genes
Measurement: association by literature curation

Genes (9):
- CD40LG (CD40 ligand)
- CRP (C-reactive protein)
- GABRA1 (gamma-aminobutyric acid type A receptor subunit alpha1)
- IFNG (interferon gamma)
- NOS2 (nitric oxide synthase 2)
- NOS3 (nitric oxide synthase 3)
- UTS2 (urotensin 2)
- UTS2B (urotensin 2B)
- UTS2R (urotensin 2 receptor)
